# protein sumoylation (GO:0016925)

Organism: Homo sapiens
Source: miEAA, GO Annotations indirect mature

microRNAs (1001):
hsa-miR-6737-5p, hsa-miR-6779-3p, hsa-miR-6878-3p, hsa-miR-548i, hsa-miR-4653-3p, hsa-miR-6871-3p, hsa-miR-3929, hsa-miR-4433a-3p, hsa-miR-4725-3p, hsa-miR-383-3p, hsa-miR-1296-3p, hsa-miR-552-5p, hsa-miR-495-5p, hsa-miR-490-3p, hsa-miR-452-3p, hsa-miR-6132, hsa-miR-548h-5p, hsa-miR-6778-5p, hsa-miR-3125, hsa-miR-6879-3p, hsa-miR-193b-3p, hsa-miR-7515, hsa-miR-5189-5p, hsa-miR-539-5p, hsa-miR-29a-3p,
hsa-miR-4768-5p, hsa-miR-1324, hsa-miR-145-5p, hsa-miR-25-3p, hsa-miR-9-5p, hsa-miR-3973, hsa-miR-4715-5p, hsa-miR-4426, hsa-miR-4662b, hsa-miR-6772-5p, hsa-miR-302f, hsa-miR-4645-5p, hsa-miR-183-3p, hsa-miR-4697-5p, hsa-miR-296-3p, hsa-miR-3689a-3p, hsa-miR-4259, hsa-miR-580-3p, hsa-miR-9-3p, hsa-miR-6754-5p, hsa-miR-342-5p, hsa-miR-181b-5p, hsa-miR-944, hsa-miR-8055, hsa-miR-4762-5p,
hsa-miR-6780a-3p, hsa-miR-548bb-5p, hsa-miR-3622b-3p, hsa-miR-372-5p, hsa-miR-939-3p, hsa-miR-4328, hsa-miR-185-3p, hsa-miR-199a-5p, hsa-miR-708-3p, hsa-miR-6836-5p, hsa-miR-513a-3p, hsa-miR-1343-5p, hsa-miR-208b-3p, hsa-miR-5571-5p, hsa-miR-4749-5p, hsa-miR-4534, hsa-miR-4632-5p, hsa-miR-4739, hsa-miR-6079, hsa-miR-4707-3p, hsa-miR-302d-3p, hsa-miR-155-5p, hsa-let-7a-5p, hsa-miR-32-3p, hsa-miR-186-5p,
hsa-miR-3190-5p, hsa-miR-4651, hsa-miR-576-5p, hsa-miR-3944-5p, hsa-miR-4742-5p, hsa-miR-548y, hsa-miR-373-3p, hsa-let-7f-5p, hsa-miR-208a-5p, hsa-miR-520a-3p, hsa-miR-642b-3p, hsa-miR-1228-3p, hsa-let-7b-3p, hsa-miR-6766-5p, hsa-miR-103b, hsa-miR-624-5p, hsa-miR-889-3p, hsa-miR-493-5p, hsa-miR-612, hsa-miR-5197-5p, hsa-miR-20b-5p, hsa-miR-4775, hsa-miR-4735-5p, hsa-miR-604, hsa-miR-5688,
hsa-miR-4307, hsa-miR-378g, hsa-miR-7113-3p, hsa-miR-5195-3p, hsa-miR-6715b-3p, hsa-miR-340-5p, hsa-miR-548a-5p, hsa-miR-4501, hsa-miR-206, hsa-miR-548f-3p, hsa-miR-125a-5p, hsa-miR-363-3p, hsa-miR-30c-1-3p, hsa-miR-20a-3p, hsa-miR-877-5p, hsa-miR-1184, hsa-miR-3171, hsa-miR-3150a-5p, hsa-miR-4768-3p, hsa-miR-183-5p, hsa-miR-4716-3p, hsa-miR-6775-5p, hsa-miR-21-5p, hsa-miR-4269, hsa-miR-6833-3p,
hsa-miR-320d, hsa-miR-127-5p, hsa-miR-4753-3p, hsa-miR-4758-3p, hsa-miR-6815-3p, hsa-miR-520e-3p, hsa-miR-6505-5p, hsa-miR-7843-5p, hsa-miR-3680-3p, hsa-miR-508-3p, hsa-miR-5692a, hsa-miR-519b-5p, hsa-miR-664b-3p, hsa-miR-8068, hsa-miR-4276, hsa-miR-7-1-3p, hsa-miR-6879-5p, hsa-miR-6089, hsa-miR-6777-5p, hsa-miR-523-5p, hsa-miR-3154, hsa-miR-190a-3p, hsa-miR-514b-5p, hsa-miR-6870-3p, hsa-miR-7-2-3p,
hsa-miR-4755-3p, hsa-miR-504-3p, hsa-miR-4763-3p, hsa-miR-302b-5p, hsa-miR-7845-5p, hsa-miR-4318, hsa-miR-4716-5p, hsa-miR-650, hsa-miR-548o-5p, hsa-miR-335-5p, hsa-miR-940, hsa-miR-620, hsa-miR-3074-3p, hsa-miR-6846-3p, hsa-miR-616-5p, hsa-miR-625-5p, hsa-miR-1228-5p, hsa-miR-7110-3p, hsa-miR-372-3p, hsa-miR-367-3p, hsa-miR-7850-5p, hsa-miR-556-5p, hsa-miR-4493, hsa-miR-4313, hsa-miR-4753-5p,
hsa-miR-140-5p, hsa-miR-6892-3p, hsa-miR-1307-3p, hsa-miR-513c-3p, hsa-miR-7152-5p, hsa-miR-4694-3p, hsa-let-7d-5p, hsa-miR-2110, hsa-miR-548g-3p, hsa-miR-19b-3p, hsa-miR-518e-5p, hsa-miR-3609, hsa-let-7e-5p, hsa-miR-3926, hsa-miR-628-3p, hsa-miR-1273h-5p, hsa-miR-371b-5p, hsa-miR-6735-5p, hsa-miR-6797-3p, hsa-miR-449c-5p, hsa-miR-5008-3p, hsa-miR-1203, hsa-miR-142-3p, hsa-miR-500b-3p, hsa-miR-4741,
hsa-miR-195-3p, hsa-miR-129-5p, hsa-miR-3150a-3p, hsa-miR-8071, hsa-miR-4474-5p, hsa-miR-641, hsa-miR-4272, hsa-miR-302e, hsa-miR-1255a, hsa-miR-1249-5p, hsa-let-7g-5p, hsa-miR-1185-2-3p, hsa-miR-1244, hsa-miR-663a, hsa-miR-4686, hsa-miR-329-3p, hsa-miR-874-5p, hsa-miR-6849-3p, hsa-let-7i-5p, hsa-miR-548ax, hsa-miR-4777-5p, hsa-miR-1180-3p, hsa-miR-1183, hsa-miR-7843-3p, hsa-miR-93-5p,
hsa-miR-497-5p, hsa-miR-6808-5p, hsa-miR-6770-3p, hsa-miR-3074-5p, hsa-miR-302b-3p, hsa-miR-2052, hsa-miR-3661, hsa-miR-7854-3p, hsa-miR-26b-5p, hsa-miR-324-5p, hsa-miR-7107-5p, hsa-miR-4488, hsa-miR-149-5p, hsa-miR-631, hsa-miR-4639-3p, hsa-miR-6076, hsa-miR-4706, hsa-miR-1297, hsa-miR-335-3p, hsa-miR-3188, hsa-miR-4797-5p, hsa-miR-516a-3p, hsa-miR-122-5p, hsa-miR-7974, hsa-miR-135a-5p,
hsa-miR-6127, hsa-miR-6129, hsa-miR-4695-5p, hsa-miR-6829-3p, hsa-miR-432-5p, hsa-miR-520b-3p, hsa-miR-3614-3p, hsa-miR-5186, hsa-miR-6715b-5p, hsa-miR-1303, hsa-miR-548d-5p, hsa-miR-603, hsa-miR-5589-3p, hsa-miR-4470, hsa-miR-374a-5p, hsa-miR-3140-3p, hsa-miR-559, hsa-miR-4650-5p, hsa-miR-520g-3p, hsa-miR-1185-1-3p, hsa-miR-567, hsa-miR-3919, hsa-miR-1908-5p, hsa-miR-1265, hsa-miR-98-5p,
hsa-miR-513c-5p, hsa-miR-495-3p, hsa-miR-6782-5p, hsa-miR-4436b-3p, hsa-miR-4667-3p, hsa-miR-664a-3p, hsa-miR-4271, hsa-miR-4786-5p, hsa-miR-3664-3p, hsa-miR-3620-3p, hsa-miR-3150b-5p, hsa-miR-6873-5p, hsa-miR-6758-3p, hsa-miR-3913-3p, hsa-miR-6866-5p, hsa-miR-4258, hsa-miR-4433a-5p, hsa-miR-3175, hsa-miR-1976, hsa-miR-200c-3p, hsa-miR-7156-3p, hsa-miR-4492, hsa-miR-4701-5p, hsa-miR-92a-3p, hsa-miR-758-3p,
hsa-miR-106a-5p, hsa-miR-377-5p, hsa-miR-4797-3p, hsa-miR-6808-3p, hsa-miR-4665-5p, hsa-miR-491-5p, hsa-miR-6829-5p, hsa-miR-320a-3p, hsa-miR-1305, hsa-miR-5588-3p, hsa-miR-548ab, hsa-miR-6735-3p, hsa-miR-339-5p, hsa-miR-98-3p, hsa-miR-4728-5p, hsa-miR-6783-3p, hsa-miR-5010-3p, hsa-miR-8087, hsa-miR-652-3p, hsa-miR-5003-5p, hsa-miR-3934-5p, hsa-miR-7844-5p, hsa-miR-5001-5p, hsa-miR-510-5p, hsa-miR-6785-5p,
hsa-miR-520g-5p, hsa-miR-92a-1-5p, hsa-miR-5579-3p, hsa-miR-4767, hsa-miR-1250-3p, hsa-miR-6499-3p, hsa-miR-208a-3p, hsa-miR-362-3p, hsa-miR-6828-5p, hsa-miR-562, hsa-miR-548j-5p, hsa-miR-1285-3p, hsa-miR-100-5p, hsa-miR-6074, hsa-miR-106a-3p, hsa-miR-6797-5p, hsa-miR-505-3p, hsa-miR-4743-3p, hsa-miR-6812-5p, hsa-miR-32-5p, hsa-miR-324-3p, hsa-miR-7855-5p, hsa-miR-431-3p, hsa-miR-6791-3p, hsa-miR-6880-5p,
hsa-miR-330-3p, hsa-miR-23b-5p, hsa-miR-526a-5p, hsa-miR-6890-3p, hsa-miR-30b-5p, hsa-miR-651-3p, hsa-miR-3122, hsa-miR-3651, hsa-miR-3136-5p, hsa-miR-195-5p, hsa-miR-4485-5p, hsa-miR-3916, hsa-miR-505-5p, hsa-miR-6851-5p, hsa-miR-662, hsa-miR-6843-3p, hsa-miR-423-5p, hsa-miR-522-5p, hsa-miR-6837-5p, hsa-miR-4505, hsa-miR-4510, hsa-miR-4734, hsa-miR-4638-5p, hsa-miR-590-3p, hsa-miR-3190-3p,
hsa-miR-548ah-5p, hsa-miR-16-5p, hsa-miR-4455, hsa-miR-6763-5p, hsa-miR-4438, hsa-miR-6856-5p, hsa-miR-450b-5p, hsa-miR-1281, hsa-miR-2682-5p, hsa-miR-30a-3p, hsa-miR-6890-5p, hsa-miR-30e-5p, hsa-miR-4311, hsa-miR-516b-3p, hsa-let-7e-3p, hsa-miR-3612, hsa-miR-4800-5p, hsa-miR-3165, hsa-miR-223-5p, hsa-miR-548s, hsa-miR-4679, hsa-miR-192-3p, hsa-miR-7162-5p, hsa-miR-4772-3p, hsa-miR-214-3p,
hsa-miR-670-3p, hsa-miR-1270, hsa-miR-3672, hsa-miR-5196-5p, hsa-miR-4472, hsa-miR-4327, hsa-miR-6804-5p, hsa-miR-10a-5p, hsa-miR-3689d, hsa-miR-548e-3p, hsa-miR-1252-5p, hsa-miR-135b-5p, hsa-miR-5680, hsa-miR-675-5p, hsa-miR-6722-3p, hsa-miR-34a-5p, hsa-miR-3657, hsa-miR-3936, hsa-miR-93-3p, hsa-miR-6513-5p, hsa-miR-4717-5p, hsa-miR-1224-3p, hsa-miR-4635, hsa-miR-4712-3p, hsa-miR-6887-5p,
hsa-miR-3140-5p, hsa-miR-1233-3p, hsa-miR-8054, hsa-miR-7157-3p, hsa-miR-194-3p, hsa-miR-4712-5p, hsa-miR-3202, hsa-miR-1229-3p, hsa-miR-6781-5p, hsa-miR-380-3p, hsa-let-7b-5p, hsa-miR-4656, hsa-miR-20b-3p, hsa-miR-633, hsa-miR-875-5p, hsa-miR-939-5p, hsa-miR-5009-3p, hsa-miR-4632-3p, hsa-miR-1909-3p, hsa-miR-4524b-5p, hsa-miR-106b-5p, hsa-miR-1225-3p, hsa-miR-125b-5p, hsa-miR-4323, hsa-miR-519a-5p,
hsa-miR-6826-3p, hsa-miR-1234-3p, hsa-miR-423-3p, hsa-miR-6126, hsa-miR-4465, hsa-miR-31-5p, hsa-miR-6893-5p, hsa-miR-181c-5p, hsa-miR-6737-3p, hsa-miR-129-2-3p, hsa-miR-6816-3p, hsa-miR-6852-5p, hsa-miR-4687-5p, hsa-miR-7847-3p, hsa-miR-608, hsa-miR-205-3p, hsa-miR-6516-5p, hsa-miR-7108-3p, hsa-miR-2114-5p, hsa-miR-4452, hsa-miR-4722-3p, hsa-let-7f-1-3p, hsa-miR-4789-5p, hsa-miR-4264, hsa-miR-5787,
hsa-miR-1301-3p, hsa-miR-548u, hsa-miR-1238-3p, hsa-miR-548az-3p, hsa-miR-320c, hsa-miR-548ap-5p, hsa-miR-542-3p, hsa-miR-1200, hsa-miR-200c-5p, hsa-miR-609, hsa-miR-4435, hsa-miR-5696, hsa-miR-6819-5p, hsa-miR-4730, hsa-miR-4644, hsa-miR-4793-3p, hsa-miR-588, hsa-miR-489-3p, hsa-miR-4450, hsa-miR-6514-5p, hsa-miR-219b-3p, hsa-miR-6756-5p, hsa-miR-8485, hsa-miR-7150, hsa-miR-1278,
hsa-miR-4747-5p, hsa-miR-134-3p, hsa-miR-6860, hsa-miR-222-3p, hsa-miR-5681a, hsa-miR-654-3p, hsa-miR-18b-5p, hsa-miR-223-3p, hsa-miR-1587, hsa-miR-34b-5p, hsa-miR-4277, hsa-miR-23a-5p, hsa-miR-450a-2-3p, hsa-miR-1321, hsa-miR-5699-5p, hsa-miR-3941, hsa-miR-1-3p, hsa-miR-377-3p, hsa-miR-3179, hsa-let-7c-3p, hsa-miR-4677-3p, hsa-miR-551b-5p, hsa-miR-5000-3p, hsa-miR-455-3p, hsa-miR-586,
hsa-miR-3149, hsa-miR-6830-5p, hsa-miR-6134, hsa-miR-941, hsa-miR-1827, hsa-miR-5193, hsa-miR-330-5p, hsa-miR-6820-5p, hsa-miR-4666a-3p, hsa-miR-4740-3p, hsa-miR-512-3p, hsa-miR-188-5p, hsa-miR-4779, hsa-miR-1304-3p, hsa-miR-4692, hsa-miR-99a-5p, hsa-miR-4270, hsa-miR-6753-5p, hsa-miR-1910-3p, hsa-miR-520c-3p, hsa-miR-8069, hsa-miR-3153, hsa-miR-149-3p, hsa-miR-4675, hsa-miR-4648,
hsa-miR-30a-5p, hsa-miR-6885-3p, hsa-miR-4504, hsa-miR-642a-3p, hsa-miR-15b-5p, hsa-miR-4439, hsa-miR-4723-5p, hsa-miR-770-5p, hsa-miR-215-3p, hsa-miR-1237-5p, hsa-miR-6773-3p, hsa-miR-2116-3p, hsa-miR-651-5p, hsa-miR-8067, hsa-miR-153-5p, hsa-miR-1277-5p, hsa-miR-6727-3p, hsa-miR-4795-5p, hsa-miR-6870-5p, hsa-miR-548au-5p, hsa-miR-30d-3p, hsa-miR-548ae-5p, hsa-miR-511-3p, hsa-miR-4764-5p, hsa-miR-5010-5p,
hsa-miR-590-5p, hsa-miR-4697-3p, hsa-miR-1470, hsa-miR-497-3p, hsa-miR-5580-3p, hsa-miR-584-3p, hsa-miR-6720-3p, hsa-miR-570-3p, hsa-miR-6878-5p, hsa-miR-6838-5p, hsa-miR-6757-5p, hsa-miR-4434, hsa-miR-4306, hsa-miR-30d-5p, hsa-miR-512-5p, hsa-miR-224-3p, hsa-miR-548ad-5p, hsa-miR-8085, hsa-miR-6752-3p, hsa-miR-101-3p, hsa-let-7a-3p, hsa-miR-3158-3p, hsa-miR-26a-5p, hsa-miR-3913-5p, hsa-miR-548ar-5p,
hsa-miR-6780b-5p, hsa-miR-208b-5p, hsa-miR-3689b-3p, hsa-miR-4267, hsa-miR-504-5p, hsa-miR-6747-3p, hsa-miR-371a-5p, hsa-miR-2113, hsa-miR-3159, hsa-miR-877-3p, hsa-miR-6817-3p, hsa-miR-4279, hsa-miR-6796-3p, hsa-miR-532-3p, hsa-miR-7114-5p, hsa-miR-4676-3p, hsa-miR-6832-5p, hsa-miR-8082, hsa-miR-4486, hsa-miR-133a-3p, hsa-miR-7702, hsa-miR-6864-5p, hsa-miR-6810-5p, hsa-miR-548m, hsa-miR-19a-3p,
hsa-miR-181a-5p, hsa-miR-6729-5p, hsa-miR-6742-3p, hsa-miR-8076, hsa-miR-6504-3p, hsa-miR-548w, hsa-miR-661, hsa-miR-6720-5p, hsa-miR-6823-5p, hsa-miR-203a-3p, hsa-miR-6859-5p, hsa-miR-211-3p, hsa-miR-571, hsa-miR-3925-5p, hsa-miR-3688-3p, hsa-miR-6866-3p, hsa-miR-5693, hsa-miR-6865-3p, hsa-miR-519d-3p, hsa-miR-6815-5p, hsa-miR-4745-5p, hsa-miR-411-5p, hsa-miR-548ak, hsa-miR-6846-5p, hsa-miR-3613-3p,
hsa-miR-299-5p, hsa-miR-196a-3p, hsa-miR-6798-5p, hsa-miR-216b-5p, hsa-miR-320b, hsa-miR-6788-5p, hsa-miR-196a-5p, hsa-miR-124-5p, hsa-miR-6856-3p, hsa-miR-4320, hsa-miR-6789-3p, hsa-miR-4262, hsa-miR-4514, hsa-miR-139-3p, hsa-miR-1207-5p, hsa-miR-548c-5p, hsa-miR-6500-3p, hsa-miR-493-3p, hsa-miR-185-5p, hsa-miR-151a-3p, hsa-miR-4329, hsa-miR-548ao-5p, hsa-miR-4254, hsa-miR-197-3p, hsa-miR-1914-5p,
hsa-miR-6888-5p, hsa-miR-3614-5p, hsa-miR-3658, hsa-miR-3119, hsa-miR-30e-3p, hsa-miR-3187-3p, hsa-miR-18a-5p, hsa-miR-6819-3p, hsa-miR-4769-5p, hsa-miR-1913, hsa-miR-328-3p, hsa-miR-619-3p, hsa-miR-627-3p, hsa-miR-1193, hsa-miR-3664-5p, hsa-miR-624-3p, hsa-miR-192-5p, hsa-miR-6854-5p, hsa-miR-1286, hsa-miR-486-3p, hsa-miR-5090, hsa-miR-503-5p, hsa-miR-25-5p, hsa-miR-6133, hsa-miR-1247-3p,
hsa-miR-203a-5p, hsa-miR-548ay-5p, hsa-miR-6739-5p, hsa-miR-22-3p, hsa-miR-138-5p, hsa-miR-5007-5p, hsa-miR-218-5p, hsa-miR-3138, hsa-miR-744-5p, hsa-miR-6508-5p, hsa-miR-376c-3p, hsa-miR-3124-3p, hsa-miR-561-3p, hsa-miR-4266, hsa-miR-483-3p, hsa-miR-7160-3p, hsa-miR-4649-5p, hsa-miR-6512-3p, hsa-miR-6787-5p, hsa-miR-552-3p, hsa-miR-4500, hsa-miR-942-5p, hsa-miR-579-3p, hsa-miR-6799-5p, hsa-miR-29c-3p,
hsa-miR-4776-3p, hsa-miR-4284, hsa-miR-4498, hsa-miR-421, hsa-miR-4282, hsa-miR-6883-5p, hsa-miR-7112-3p, hsa-miR-6795-5p, hsa-miR-6780a-5p, hsa-miR-935, hsa-miR-6889-3p, hsa-miR-4474-3p, hsa-miR-3620-5p, hsa-miR-29b-3p, hsa-miR-124-3p, hsa-miR-6499-5p, hsa-miR-4516, hsa-miR-708-5p, hsa-miR-1260b, hsa-miR-4685-5p, hsa-miR-4524a-3p, hsa-miR-548as-5p, hsa-miR-130b-3p, hsa-miR-3162-3p, hsa-miR-522-3p,
hsa-miR-4436a, hsa-miR-1972, hsa-miR-484, hsa-miR-553, hsa-miR-5703, hsa-miR-6857-5p, hsa-miR-28-3p, hsa-miR-96-5p, hsa-miR-518f-5p, hsa-miR-8072, hsa-miR-302a-3p, hsa-miR-500a-3p, hsa-miR-520d-3p, hsa-miR-5192, hsa-miR-7977, hsa-miR-7111-5p, hsa-miR-136-5p, hsa-miR-6779-5p, hsa-miR-6757-3p, hsa-miR-507, hsa-miR-4537, hsa-miR-4467, hsa-miR-5682, hsa-miR-520d-5p, hsa-miR-4433b-3p,
hsa-miR-4789-3p, hsa-miR-6859-3p, hsa-miR-3191-5p, hsa-miR-20a-5p, hsa-miR-767-5p, hsa-miR-101-5p, hsa-miR-656-3p, hsa-miR-4729, hsa-miR-508-5p, hsa-miR-3960, hsa-miR-5698, hsa-miR-297, hsa-miR-4673, hsa-miR-4694-5p, hsa-let-7f-2-3p, hsa-miR-130b-5p, hsa-miR-5683, hsa-miR-6515-5p, hsa-miR-548b-5p, hsa-miR-541-3p, hsa-miR-1233-5p, hsa-miR-3142, hsa-miR-3606-5p, hsa-miR-6749-3p, hsa-miR-18a-3p,
hsa-miR-4481, hsa-miR-378a-5p, hsa-miR-4700-3p, hsa-miR-6507-5p, hsa-miR-4720-3p, hsa-miR-361-3p, hsa-miR-24-3p, hsa-miR-671-5p, hsa-miR-15a-5p, hsa-miR-6868-5p, hsa-miR-7151-3p, hsa-miR-4790-3p, hsa-miR-4666a-5p, hsa-miR-4448, hsa-miR-550a-3p, hsa-miR-3187-5p, hsa-miR-302d-5p, hsa-miR-6794-3p, hsa-miR-29b-2-5p, hsa-miR-6715a-3p, hsa-miR-548l, hsa-miR-1322, hsa-miR-548av-5p, hsa-miR-5702, hsa-miR-424-5p,
hsa-miR-221-3p, hsa-miR-3622a-3p, hsa-miR-378a-3p, hsa-miR-6832-3p, hsa-miR-6825-5p, hsa-miR-6887-3p, hsa-miR-4424, hsa-miR-4664-5p, hsa-miR-548a-3p, hsa-miR-30c-5p, hsa-miR-7106-5p, hsa-miR-450a-1-3p, hsa-miR-27a-3p, hsa-miR-6793-3p, hsa-miR-6733-5p, hsa-miR-6848-5p, hsa-miR-526b-5p, hsa-miR-646, hsa-miR-762, hsa-miR-548ar-3p, hsa-miR-3662, hsa-miR-6886-5p, hsa-miR-4458, hsa-miR-7161-5p, hsa-miR-4441,
hsa-miR-5697, hsa-miR-605-5p, hsa-miR-3145-5p, hsa-let-7c-5p, hsa-miR-143-5p, hsa-miR-4733-3p, hsa-miR-6086, hsa-miR-4713-5p, hsa-miR-92a-2-5p, hsa-miR-5700, hsa-miR-6507-3p, hsa-miR-7113-5p, hsa-miR-106b-3p, hsa-miR-3606-3p, hsa-miR-6511a-5p, hsa-miR-6721-5p, hsa-miR-4531, hsa-miR-518d-5p, hsa-miR-4711-5p, hsa-miR-7851-3p, hsa-miR-6130, hsa-miR-181d-5p, hsa-miR-4447, hsa-miR-610, hsa-miR-7703,
hsa-miR-548at-5p, hsa-miR-6747-5p, hsa-miR-557, hsa-miR-519c-5p, hsa-miR-7976, hsa-miR-6731-5p, hsa-miR-410-3p, hsa-miR-6848-3p, hsa-miR-1255b-2-3p, hsa-miR-2054, hsa-miR-1275, hsa-miR-92b-3p, hsa-miR-6794-5p, hsa-miR-17-5p, hsa-miR-1245b-5p, hsa-miR-548aq-5p, hsa-miR-133b, hsa-miR-4711-3p, hsa-miR-1182, hsa-miR-128-1-5p, hsa-miR-325, hsa-miR-524-5p, hsa-miR-4676-5p, hsa-miR-496, hsa-miR-4263,
hsa-miR-382-3p, hsa-miR-148b-3p, hsa-miR-300, hsa-miR-499a-5p, hsa-miR-215-5p, hsa-miR-4756-3p, hsa-miR-143-3p, hsa-miR-155-3p, hsa-miR-4736, hsa-miR-4423-3p, hsa-miR-150-5p, hsa-miR-943, hsa-miR-331-3p, hsa-miR-4654, hsa-miR-4641, hsa-miR-4469, hsa-miR-5093, hsa-miR-186-3p, hsa-let-7g-3p, hsa-miR-4664-3p, hsa-miR-6745, hsa-miR-6873-3p, hsa-miR-1343-3p, hsa-miR-605-3p, hsa-miR-128-2-5p,
hsa-miR-587, hsa-miR-6807-5p, hsa-let-7a-2-3p, hsa-miR-302c-5p, hsa-miR-4725-5p, hsa-miR-95-5p, hsa-miR-764, hsa-miR-4293, hsa-miR-658, hsa-miR-4773, hsa-miR-3689c, hsa-miR-6758-5p, hsa-miR-526b-3p, hsa-miR-3924, hsa-miR-193a-3p, hsa-miR-516b-5p, hsa-miR-5585-3p, hsa-miR-1255b-5p, hsa-miR-202-3p, hsa-miR-1264, hsa-miR-375-3p, hsa-miR-6802-5p, hsa-miR-4524a-5p, hsa-miR-4524b-3p, hsa-miR-4647,
hsa-miR-615-3p, hsa-miR-6865-5p, hsa-miR-30b-3p, hsa-miR-4655-5p, hsa-miR-3692-3p, hsa-miR-660-3p, hsa-miR-4429, hsa-miR-3617-5p, hsa-miR-4525, hsa-miR-1285-5p, hsa-miR-6748-5p, hsa-miR-548am-5p, hsa-miR-665, hsa-miR-520h, hsa-miR-3117-5p, hsa-miR-6770-5p, hsa-miR-4695-3p, hsa-miR-5690, hsa-miR-6864-3p, hsa-miR-548k, hsa-miR-5011-5p, hsa-miR-520c-5p, hsa-miR-575, hsa-miR-4699-3p, hsa-miR-4433b-5p,
hsa-miR-654-5p, hsa-miR-4683, hsa-miR-873-5p, hsa-miR-887-5p, hsa-miR-6877-3p, hsa-miR-425-5p, hsa-miR-373-5p, hsa-miR-498-5p, hsa-miR-381-3p, hsa-miR-216b-3p, hsa-miR-30c-2-3p, hsa-miR-1910-5p, hsa-miR-766-3p, hsa-miR-4652-3p, hsa-miR-6502-3p, hsa-miR-4756-5p, hsa-miR-5582-3p, hsa-miR-4738-3p, hsa-miR-129-1-3p, hsa-miR-2392, hsa-miR-125a-3p, hsa-miR-6778-3p, hsa-miR-363-5p, hsa-miR-3192-5p, hsa-miR-302c-3p,
hsa-miR-6795-3p
